Organism: Mus musculus
Source: Rat Genome Database disease ontology annotations
Evidence codes: IAGP association of genotype and phenotype; ISO sequence orthology

Genes annotated directly (1):
- Slc16a2 (solute carrier family 16 (monocarboxylic acid transporters), member 2): IAGP from MouseDO; ISO from CTD; ISO from OMIM; 1 more

Disease: Allan-Herndon-Dudley syndrome
A syndrome that has material basis in mutation in the MCT8 gene on chromosome Xq13.
Identifier: DOID:0050631
Synonyms: AHDS; Allan-Herndon syndrome; MCT8 (SLC16A2)-specific thyroid hormone cell transporter deficiency; mental retardation and muscular atrophy; Monocarboxylate Transporter 8 (Mct8) Deficiency; Monocarboxylate transporter-8 deficiency
Parent terms: is a X-linked recessive disease; is a syndrome; is a muscular atrophy; is a Muscle Hypotonia; is a X-Linked Intellectual Developmental Disorders
